# negative regulation of fatty acid biosynthetic process (GO:0045717)

Organism: Mus musculus
Source: miEAA, GO Annotations mature

microRNAs (2):
- mmu-miR-33-5p
- mmu-miR-30c-5p
